microRNA set: RILPL1
Species: Homo sapiens
Database: miEAA, NPInter mature

microRNAs (13):
- hsa-miR-589-3p
- hsa-miR-4308
- hsa-miR-4265
- hsa-miR-4296
- hsa-miR-185-3p
- hsa-miR-297
- hsa-miR-4306
- hsa-miR-874-3p
- hsa-miR-3190-5p
- hsa-miR-4322
- hsa-miR-363-3p
- hsa-miR-148a-3p
- hsa-miR-299-3p
